MTL1 (Saccharomyces cerevisiae): relations recorded in curated interaction databases

MTL1 interacts with CCR4 (BioGRID) [PMID 29158339]; SSA1 (IntAct) [PMID 19536198].